migraine disorders
Homo sapiens, Harmonizome dataset GAD Gene-Disease Associations

Set type: disease
Association: gene-disease associations curated from genetic association studies
Measurement: genetic association by data aggregation from genome-wide association and other genetic association studies

Genes (50):
ACE, ADRB2, AGT, AGTR1, AQP4, BDNF, CALCA, CCR2, CNR1, COMT, CPQ, CYP19A1, CYP1A2, CYP3A4, DBH, DRD1, DRD2, DRD3, DRD4, DRD5, ESR1, ESR2, F5, FSHR, GNB3,
GRIA1, GRIA3, GSTM1, GSTP1, GSTT1, HCRTR2, HFE, HNMT, HTR2C, LRP1, LTA, MAOA, MTHFR, NRIP1, PGR, PRDM16, SLC6A3, SLC6A4, STX1A, TGFB1, TH, TNF, TPH2, TRPM8, VEGFA
